increased susceptibility to Picornaviridae infection
Mus musculus, Mouse Genome Informatics, Mammalian Phenotype annotations of single-gene genotypes

increase in the likelihood that an organism will develop ill effects from infection with a Picornaviridae virus or from components of or toxins produced by a Picornaviridae virus

Identifier: MP:0020937
Parent terms: is a increased susceptibility to Riboviria infection; is a abnormal susceptibility to Picornaviridae infection
Child terms with annotated genes: increased susceptibility to Picornaviridae infection induced morbidity/mortality (9)

Genes whose perturbation gives this phenotype (18):
- Eif2ak2 (eukaryotic translation initiation factor 2-alpha kinase 2): Eif2ak2<tm1Cwe>/Eif2ak2<tm1Cwe> PMID:8557029
- Cd8a (CD8 subunit alpha): Cd8a<tm1Mak>/Cd8a<tm1Mak> PMID:9696828
- Irf7 (interferon regulatory factor 7): Irf7<tm1Ttg>/Irf7<tm1Ttg> PMID:15800576
- Ifnar1 (interferon (alpha and beta) receptor 1): Ifnar1<tm1Agt>/Ifnar1<tm1Agt> PMID:16625202; Ifnar1<tm1Pjh>/Ifnar1<tm1Pjh> PMID:7479980
- Ifih1 (interferon induced with helicase C domain 1): Ifih1<tm1.1Cln>/Ifih1<tm1.1Cln> PMID:16714379; Ifih1<tm1Aki>/Ifih1<tm1Aki> PMID:16625202
- Mavs (mitochondrial antiviral signaling protein): Mavs<tm1Aki>/Mavs<tm1Aki> PMID:16785313
- Irf3 (interferon regulatory factor 3): Irf3<tm1Ttg>/Irf3<tm1Ttg> PMID:11070172
- Prf1 (perforin 1 (pore forming protein)): Prf1<tm1Sdz>/Prf1<tm1Sdz> PMID:9736651
- Mmp9 (matrix metallopeptidase 9): Mmp9<tm1Tvu>/Mmp9<tm1Tvu> PMID:18332263
- Ticam1 (TIR domain containing adaptor molecule 1): Ticam1<tm1Aki>/Ticam1<tm1Aki> PMID:21239721
- Fasl (Fas ligand): Fasl<gld>/Fasl<gld> PMID:9736651
- Trim65 (tripartite motif-containing 65): Trim65<em1Cya>/Trim65<em1Cya> PMID:28031478
- Fas (Fas cell surface death receptor): Fas<lpr>/Fas<lpr> PMID:9736651
- Rnasel (ribonuclease L (2', 5'-oligoisoadenylate synthetase-dependent)): Rnasel<tm1Slvm>/Rnasel<tm1Slvm> PMID:9351818
- Cd4 (CD4 antigen): Cd4<tm1Mak>/Cd4<tm1Mak> PMID:9696828
- Atf2 (activating transcription factor 2): Atf2<tm1Glm>/Atf2<tm1Glm> PMID:11157857
- Dhx58 (DExH-box helicase 58): Dhx58<tm1Gnb>/Dhx58<tm1Gnb> PMID:17475874; Dhx58<tm1Aki>/Dhx58<tm1Aki> PMID:20080593; Dhx58<tm2.1Aki>/Dhx58<tm2.1Aki> PMID:20080593
- Myd88 (myeloid differentiation primary response gene 88): Myd88<tm1Aki>/Myd88<tm1Aki> PMID:15800576; Myd88<tm1Aki>/Myd88<tm1Aki> PMID:16625202

Further genes annotated to more specific terms (4):
Gt(ROSA)26Sor, Stat2, Tlr3, Tyk2
